air-1
Caenorhabditis elegans, WormEnrichr library PPI Hubs BioGRID 2018

Set type: interaction partners of the named gene

Genes (13):
saps-1 thum-1 icp-1 B0545.4 spd-5 fbxa-88 btbd-10 C05E11.3 pal-1 mdf-2 tpxl-1 bath-41 fib-1
